GO term: negative regulation of reactive oxygen species biosynthetic process
Species: Macaca mulatta
Database: Gene Ontology annotations
Description: Any process that stops, prevents or reduces the frequency, rate or extent of reactive oxygen species biosynthetic process.
Identifier: GO:1903427
Synonyms: down regulation of reactive oxygen species anabolism; down regulation of reactive oxygen species biosynthesis; down regulation of reactive oxygen species biosynthetic process; down regulation of reactive oxygen species formation; down regulation of reactive oxygen species synthesis; down-regulation of reactive oxygen species anabolism
Parent terms: is a negative regulation of biosynthetic process; is a regulation of reactive oxygen species biosynthetic process; is a negative regulation of reactive oxygen species metabolic process
Regulates: negatively regulates reactive oxygen species biosynthetic process
Aspect: biological process
Evidence codes: IEA electronic annotation

Genes annotated directly: involved in, IEA (8):
- RHOA (ras homolog family member A)
- INS (insulin)
- PAGE4 (PAGE family member 4)
- PARK7 (Parkinsonism associated deglycase)
- HIF1A (hypoxia inducible factor 1 subunit alpha)
- ABCD2 (ATP binding cassette subfamily D member 2)
- COXFA4L2 (cytochrome c oxidase hypoxia associated subunit FA4L2)
- ABCD1 (ATP binding cassette subfamily D member 1)
